Organism: Homo sapiens
Source: Enrichr library lncHUB lncRNA Co-Expression
Set type: genes whose expression correlates most with the named gene across public RNA-seq samples
Resource: https://amp.pharm.mssm.edu/lnchub/

Genes (100):
PROC, PON1, SERPIND1, F7, TLCD4, ZNF511-PRAP1, F9, HPX, GLYCTK, MST1, GPT, F13B, ABCG5, ASGR1, CFHR1, FUOM, CPB2, MOGAT3, NR1I3, C8B, TM6SF2, ANG, CYP4F2, APOC4-APOC2, HSD17B2,
MOGAT2, AGXT, APOA1, KLKB1, PIPOX, CYP2C18, ITIH1, SLC38A3, APOC1, F2, AMBP, TFR2, F12, MTTP, C4BPB, PRAP1, ASGR2, RBP4, SERPINA10, APOH, SLC30A10, MASP2, APOA5, SLC51A, CCL15,
HAO1, PLA2G12B, TMEM82, HAAO, FABP1, APOC2, SLC25A20, LEAP2, CFHR2, ITIH3, GAMT, UPB1, HJV, MAT1A, A1BG, GOLT1A, C8G, VTN, APOC3, ASL, SULT1A2, PLGLB1, SLC67A1-AS, CREB3L3, MPST,
TM4SF5, ITIH4, ARG1, CDHR5, ABCG8, PCK2, OTC, UGT2B15, GUCA2B, CA5A, TTC39C, PLGLB2, PXMP2, CLDND2, C8A, ALB, F11, SPATA45, SERPINC1, INHBC, TST, A1CF, ETFB, GCKR, SARDH

Gene list: LINC02490
